negative regulation of endopeptidase activity (GO:0010951)
Drosophila melanogaster, FlyEnrichr library GO Biological Process GeneRIF

Set type: genes linked to the term through PubMed papers that mention both

Genes (18):
- dap (dacapo)
- DCP1 (Decapping protein 1)
- Diap2 (Death-associated inhibitor of apoptosis 2)
- dnr1 (defense repressor 1)
- dpp (decapentaplegic)
- Dredd (Death related ced-3/Nedd2-like caspase)
- Drice (Death related ICE-like caspase)
- kuz (kuzbanian)
- Mmp1 (Matrix metalloproteinase 1)
- Mmp2 (Matrix metalloproteinase 2)
- Myc (Myc)
- N (Notch)
- puff (puff)
- Sara (Smad anchor for receptor activation)
- sesB (stress-sensitive B)
- sgg (shaggy)
- Skp2 (S-phase kinase-associated protein 2)
- tld (tolloid)
